Organism: Schizosaccharomyces pombe
Source: PomBase single-locus phenotype annotations

Genes whose perturbation gives this phenotype (1):
- hst4 (histone deacetylase, Sirtuin family, NAD-dependent Hst4): hst4delta (deletion, Chromatin immunoprecipitation experiment) PMID:18344406

Phenotype: normal histone H4-K16 acetylation during vegetative growth
A cellular process phenotype observed in the vegetative growth phase of the life cycle in which acetylation of lysine at position 16 of histone H4 is normal (i.e. indistinguishable from wild type).
Identifier: FYPO:0008161
Parent terms: is a normal histone acetylation during vegetative growth
